PCDHB1 (Homo sapiens): relations recorded in MSigDB transcription factor motif sets

PCDHB1 has its expression controlled by IRF1; MEF2A; RFX1.